# PMC10042141-Table 1.XLSX-Control Vs 1759c-DOWN-id

Organism: Homo sapiens
Source: Enrichr library Rummagene signatures
Set type: gene sets mined from supplementary tables of open-access papers
Resource: https://rummagene.com/

Labelled down (16):
- CALHM3 (calcium homeostasis modulator 3)
- CHST1 (carbohydrate sulfotransferase 1)
- COCH (cochlin)
- DKK1 (dickkopf Wnt signaling pathway inhibitor 1)
- DLX2 (distal-less homeobox 2)
- EVPL (envoplakin)
- GCSH (glycine cleavage system protein H)
- LDB3 (LIM domain binding 3)
- LRRC66 (leucine rich repeat containing 66)
- MPEG1 (macrophage expressed 1)
- PLEKHG1 (pleckstrin homology and RhoGEF domain containing G1)
- PRR15 (proline rich 15)
- SYNPO2L (synaptopodin 2 like)
- TPPP (tubulin polymerization promoting protein)
- TPPP3 (tubulin polymerization promoting protein family member 3)
- XKR7 (XK related 7)

Study: PMC10042141
